PMC3122959__F1
Homo sapiens, Harmonizome dataset PFOCR Pathway Figure Associations 2024

Hedgehog signaling in skin cancers (Pathway Figure Optical Character Recognition, )

Study: PMC3122959
Link: https://pfocr.wikipathways.org/figures/PMC3122959__F1.html
Set type: pathway
Association: protein-pathway associations extracted from figures in published literature
Measurement: association by literature curation

Genes (9):
- BCL2 (BCL2 apoptosis regulator)
- BOC (BOC cell adhesion associated, oncogene regulated)
- GAS1 (growth arrest specific 1)
- GLI1 (GLI family zinc finger 1)
- GSK3B (glycogen synthase kinase 3 beta)
- KIF7 (kinesin family member 7)
- RAB23 (RAB23, member RAS oncogene family)
- SMO (smoothened, frizzled class receptor)
- SUFU (SUFU negative regulator of hedgehog signaling)
